# C32 SKIN

Organism: Homo sapiens
Source: Enrichr library Cancer Cell Line Encyclopedia
Set type: genes highly expressed in a cancer cell line relative to other lines
Resource: https://portals.broadinstitute.org/ccle/home

Genes (153):
A2M, ADGRG2, AGAP3, AHCYL2, ANKRD30B, ANKRD7, ANKS1A, ART3, ASPA, BEST1, BFSP1, C10orf90, C4orf54, CA5B, CD36, CDC73, CDH19, CHL1, CHL1-AS2, CHST6, CNOT4, CPA2, CPED1, CPN1, CSPG4,
CTTNBP2, CUBN, CYGB, DAAM2, DACT3, DCT, DDX59, DNAH9, DNAI3, DSTYK, DYDC2, EDNRB, ETNK2, FABP7, FCRLA, FREM1, GAL3ST4, GAS7, GCC1, GDNF, GJB1, GLRX2, GPM6B, GTF2H5, H1-9P,
HLA-DRB6, HMCN1, INPP5F, ITGA10, ITGB3, KDR, KRT27, KRT9, KRTAP7-1, LCE1B, LINC00326, LINC00327, LINC00518, LINC00520, LINC01587, LINC02915, LOC100130705, LOC100506582, LOC100507194, LOC100507477, LOC100507567, LOC285000, LOC340037, LOC641518, LOC645591,
LOC93432, LRGUK, LRRK2, LRRTM4, MEGF10, MFSD12, MIMS1, MLANA, MLIP, MMP16, MMP8, MROH9, NAT16, NFATC2, NOX4, PAX3, PCDHB15, PFKFB4, PGK1, PI15, PLA1A, PLEKHS1, PLP1, PLXNB3, PNLIPRP3,
PPFIA4, PPP1R12B, PRSS33, PYROXD2, RABIF, RHOJ, RNASE1, RNF175, ROPN1, RXRG, S100A1, S100B, SCRG1, SDC3, SEM1, SEMA3E, SERPINA3, SH3TC2, SHC4, SLAMF9, SLC39A12, SLC67A1-AS, SORCS1, SOX10, SOX8,
SPATS1, SRGAP2, ST6GALNAC3, STRIP2, SYN3, TACR2, TAFA2, TBX2, TEX41, TKTL1, TMEM140, TPTE2P6, TRIM51, TRPM3, TRPM8, TYR, UCN2, UHMK1, UNC80, VGF, WDR91, ZBED6, ZC3H7A, ZCCHC17, ZKSCAN5,
ZNF441, ZNF697, ZSCAN21
